Organism: Homo sapiens
Source: miEAA, GO Annotations indirect mature

microRNAs (235):
hsa-miR-214-3p, hsa-miR-4685-3p, hsa-miR-3529-3p, hsa-miR-21-5p, hsa-miR-4438, hsa-miR-6820-5p, hsa-miR-101-3p, hsa-miR-6780b-5p, hsa-miR-519d-3p, hsa-miR-629-3p, hsa-miR-6891-5p, hsa-miR-10a-3p, hsa-miR-4302, hsa-miR-3175, hsa-miR-6729-3p, hsa-miR-1283, hsa-miR-142-3p, hsa-miR-4804-3p, hsa-miR-567, hsa-miR-4747-5p, hsa-miR-552-5p, hsa-miR-6759-5p, hsa-miR-200b-5p, hsa-miR-3159, hsa-miR-128-1-5p,
hsa-miR-6877-5p, hsa-miR-6895-3p, hsa-miR-4436b-3p, hsa-miR-6778-3p, hsa-miR-140-5p, hsa-miR-6735-5p, hsa-miR-4467, hsa-miR-6879-5p, hsa-miR-6770-5p, hsa-miR-4533, hsa-miR-1-3p, hsa-miR-6873-3p, hsa-miR-6733-5p, hsa-miR-5196-5p, hsa-miR-8060, hsa-miR-335-5p, hsa-miR-607, hsa-miR-6838-5p, hsa-miR-6814-5p, hsa-miR-30e-3p, hsa-miR-6499-5p, hsa-miR-193a-5p, hsa-miR-557, hsa-miR-503-5p, hsa-miR-328-5p,
hsa-miR-628-5p, hsa-miR-30a-3p, hsa-miR-885-3p, hsa-miR-188-3p, hsa-miR-141-3p, hsa-miR-150-5p, hsa-miR-4720-3p, hsa-miR-6739-5p, hsa-miR-4460, hsa-miR-487b-5p, hsa-miR-3619-5p, hsa-miR-7111-5p, hsa-miR-18a-5p, hsa-miR-15a-5p, hsa-miR-331-5p, hsa-miR-15b-5p, hsa-miR-205-5p, hsa-miR-4447, hsa-miR-3153, hsa-miR-6885-5p, hsa-miR-6843-3p, hsa-miR-3960, hsa-miR-1253, hsa-miR-3162-3p, hsa-miR-3143,
hsa-miR-6887-5p, hsa-miR-4753-5p, hsa-miR-4271, hsa-miR-302b-5p, hsa-miR-195-5p, hsa-miR-885-5p, hsa-miR-4276, hsa-miR-7109-5p, hsa-miR-3151-5p, hsa-miR-761, hsa-miR-711, hsa-miR-17-5p, hsa-miR-576-3p, hsa-miR-6504-3p, hsa-miR-636, hsa-miR-3934-5p, hsa-miR-297, hsa-miR-6848-3p, hsa-miR-18b-5p, hsa-miR-8075, hsa-miR-4678, hsa-miR-6722-3p, hsa-miR-5698, hsa-miR-4524b-5p, hsa-miR-6795-5p,
hsa-miR-3911, hsa-miR-424-5p, hsa-miR-3618, hsa-miR-514b-5p, hsa-miR-619-5p, hsa-miR-4296, hsa-miR-221-3p, hsa-miR-507, hsa-miR-558, hsa-miR-196a-5p, hsa-miR-6777-3p, hsa-miR-6871-5p, hsa-miR-93-5p, hsa-miR-4517, hsa-miR-6132, hsa-miR-513c-5p, hsa-miR-497-5p, hsa-miR-132-3p, hsa-miR-20b-5p, hsa-miR-6845-3p, hsa-miR-6796-5p, hsa-miR-548v, hsa-miR-7843-5p, hsa-miR-3189-5p, hsa-miR-4760-3p,
hsa-miR-1305, hsa-miR-3179, hsa-miR-3202, hsa-miR-625-5p, hsa-miR-4723-5p, hsa-miR-4716-3p, hsa-miR-6867-3p, hsa-miR-4735-3p, hsa-miR-4287, hsa-miR-20a-5p, hsa-miR-4469, hsa-miR-548e-5p, hsa-miR-4476, hsa-miR-128-2-5p, hsa-miR-6783-5p, hsa-miR-6867-5p, hsa-miR-6784-5p, hsa-miR-1179, hsa-miR-302d-5p, hsa-miR-8063, hsa-miR-3173-3p, hsa-miR-8072, hsa-miR-1264, hsa-miR-221-5p, hsa-miR-1252-5p,
hsa-miR-455-5p, hsa-miR-8085, hsa-miR-4472, hsa-miR-6165, hsa-miR-4761-5p, hsa-miR-222-3p, hsa-miR-148b-3p, hsa-miR-4524a-5p, hsa-miR-187-5p, hsa-miR-5692a, hsa-miR-6817-3p, hsa-miR-433-3p, hsa-miR-26b-5p, hsa-miR-6733-3p, hsa-miR-7151-3p, hsa-miR-1976, hsa-miR-193b-5p, hsa-miR-4265, hsa-miR-320a-3p, hsa-miR-103a-3p, hsa-miR-6892-3p, hsa-miR-6878-5p, hsa-miR-125a-3p, hsa-miR-450b-5p, hsa-miR-183-3p,
hsa-miR-664b-5p, hsa-miR-646, hsa-miR-4632-3p, hsa-miR-6788-5p, hsa-miR-491-5p, hsa-miR-4727-3p, hsa-miR-98-5p, hsa-miR-147a, hsa-miR-181d-3p, hsa-miR-6876-5p, hsa-miR-302c-5p, hsa-miR-4698, hsa-miR-3922-5p, hsa-miR-30d-3p, hsa-miR-4632-5p, hsa-miR-4725-3p, hsa-miR-4480, hsa-miR-6870-5p, hsa-miR-644a, hsa-miR-452-3p, hsa-miR-4452, hsa-miR-200a-3p, hsa-miR-4322, hsa-miR-873-5p, hsa-miR-338-5p,
hsa-miR-4713-5p, hsa-miR-4753-3p, hsa-miR-3156-5p, hsa-miR-6781-5p, hsa-miR-7113-3p, hsa-miR-106b-5p, hsa-miR-1909-3p, hsa-miR-580-3p, hsa-miR-16-5p, hsa-miR-8073, hsa-miR-4422, hsa-miR-128-3p, hsa-miR-6742-5p, hsa-miR-6718-5p, hsa-miR-218-5p, hsa-miR-6731-5p, hsa-miR-7110-3p, hsa-miR-216a-3p, hsa-miR-30c-1-3p, hsa-miR-130b-5p, hsa-miR-30c-2-3p, hsa-miR-3681-3p, hsa-miR-574-5p, hsa-miR-6794-5p, hsa-miR-7154-5p,
hsa-miR-203b-5p, hsa-miR-296-3p, hsa-miR-6836-5p, hsa-miR-3680-3p, hsa-miR-6758-5p, hsa-miR-1279, hsa-miR-615-3p, hsa-miR-764, hsa-miR-212-3p, hsa-miR-511-3p

microRNA set: retina layer formation (GO:0010842)
